Kinase: STK25 (serine/threonine kinase 25)
Species: Homo sapiens
Database: KEA3, GTEx.coexp library
Content: genes co-expressed with the kinase across GTEx samples

Co-expressed genes (300):
ABLIM2, ACTA1, ACVR2B-AS1, ACYP2, ADSL, ADSS1, AIMP2, ALPK3, AMPD1, ANKRD23, ANKRD39, ANO5, APOBEC2, ARIH2, ART1, ART3, ASB10, ASB12, ASB16, ASB2, ASB5, ASB8, ATP1B4, ATP2A1, ATP2A1-AS1,
ATXN7L2, BEST3, BIN1, BLCAP, BTBD1, C10orf71, C15orf61, C19orf47, C22orf39, CACNA1S, CACNA2D1, CACNB1, CACNG1, CACNG6, CAND2, CAP2, CAPN3, CASQ1, CASTOR3P, CAV3, CAVIN4, CCDC28B, CCDC43, CDNF, CFAP61,
CHRNA10, CHRNB1, CHRND, CIPC, CIROZ, CKM, CLCN1, CLCN4, CLTCL1, CMYA5, CNKSR1, COA8, COPS3, COQ8A, CORO6, CTDNEP1, CUL5, CUTC, CYB5R1, DCAF6, DDIT4L, DEPTOR, DGCR6, DUSP13B, DUSP26,
DUSP28, DUSP29, DVL1, E2F6, ECPAS, EEF1A2, EGLN1, EMC6, ENDOG, ENO3, EYA4, FAM184B, FBP2, FBXO10, FEM1A, FHL3, FKBP3, FNDC5, FTCDNL1, FXR1, FXR2, FZD9, GAMT, GNPAT, GPS1,
GRSF1, HEXIM2, HIF1AN, HJV, HYAL4, IDI2, IGFN1, ILRUN, IP6K3, IPO13, ITIH6, JPH1, JSRP1, KAT14, KBTBD12, KCNA7, KCNJ11, KEAP1, KLHL30, KLHL34, KLHL38, KLHL40, KLHL41, KPNA1, KPNA3,
LBX1, LIN7B, LINC01563, LINC01996, LINC02308, LINGO4, LMOD3, LRRC2, LRRC20, LRRC30, LRRC38, LRRC47, MACROD1, MAFA, MAPK12, MNAT1, MRLN, MRPL38, MRPL40, MSS51, MTLN, MYADML2, MYBPC1, MYBPC2, MYF5,
MYF6, MYL1, MYL11, MYL6B, MYLK2, MYO18A, MYO18B, MYOD1, MYOG, MYOT, MYOZ1, MYOZ3, MYPN, NAA30, NDUFA7, NDUFAF6, NDUFB9, NEB, NEURL1, NFE2L1, NIPSNAP2, NOS1, NRAP, NT5C1A, OBSCN,
OPTN, OSBPL6, P2RX6, PACSIN3, PAX7, PCBD2, PCNT, PDCD2L, PDE4DIP, PDLIM3, PFKM, PGM1, PGPEP1L, PHKA1, PHKB, PHKG1, PHTF2, PITX2, PITX3, PKIA, PLA2G4C, PLCD4, PLPP7, POLR3E, POPDC1-AS1,
POPDC3, PPDPFL, PPP1R27, PRECSIT, PRKAG3, PRKCQ, PRKN, PROB1, PRPH2, PRSS56, PSMB5, PSMD3, PTGES2, PTGES3L, PYGM, PYGO1, RAB12, RAD23A, RAI1-AS1, RAPSN, RASA4, RASA4B, RGS9BP, RNF123, RPL3L,
RPP14, RPP25L, RPUSD4, RTN2, RYR1, SCHIP1, SCN1B, SCN4A, SEMA6C, SH3BGR, SHISA4, SIX1, SIX4, SLC22A5, SLC29A2, SLC36A2, SLC8A3, SLN, SMIM2-IT1, SMTNL1, SMTNL2, SNORA31B, SNORD116-12, SOX9-AS1, SPRYD7,
SPTB, SRPK3, SSU72, ST3GAL3, STAC3, STRIT1, SYPL2, TAF12-DT, TARS3, TBX1, TCEA3, TEAD4, TMEM201, TMEM233, TMEM38A, TMOD4, TNNC2, TNNI1, TNNI2, TNNT1, TNNT3, TPM3, TRDN, TRIM52-AS1, TRIM54,
TRIM63, TRIM72, TRPT1, TTN, TXLNB, UBAC1, UBE2D4, UBE2QL1, UBFD1, UBR3, UCP3, UQCC1, UQCC6, USO1, USP13, USP54, UTP11, VGLL2, VPS4A, XIRP2, XTBD1, YBX3, YIPF7, ZNF579, ZYG11B
